branched-chain amino acid:sodium symporter activity
Gallus gallus, Gene Ontology annotations

Enables the transfer of a solute or solutes from one side of a membrane to the other according to the reaction: branched-chain amino acid(out) + cation(out) = branched-chain amino acid(in) + cation(in).

Identifier: GO:0015657
Parent terms: is a organic acid:sodium symporter activity; is a branched-chain amino acid transmembrane transporter activity
Aspect: molecular function
Evidence codes: IBA biological aspect of ancestor; IEA electronic annotation

Genes annotated directly (2):
- SLC6A14 (solute carrier family 6 member 14): enables, IBA
- SLC6A15 (solute carrier family 6 member 15): enables, IEA
